# hereditary sensory and autonomic neuropathy type 2A

Organism: Xenopus tropicalis
Source: Alliance of Genome Resources disease annotations
Evidence codes: IEA electronic annotation

A hereditary sensory and autonomic neuropathy type 2 characterized by progressive sensory neuropathy with onset in childhood that has material basis in homozygous or compound heterozygous mutation in the HSN2 isoform of the WNK1 gene on chromosome 12p13.

Associated genes (1):
- wnk1 (WNK lysine deficient protein kinase 1): implicated via orthology, IEA based on WNK1 (Hsa)

Identifier: DOID:0070155
Synonyms: acroosteolysis, Giaccai type; hereditary sensory and autonomic neuropathy, type IIA; hereditary sensory neuropathy, type IIA; HSAN2A; HSAN IIA; HSN2A
Parent terms: is a hereditary sensory and autonomic neuropathy type 2
